microRNA: cfa-miR-8824
Species: Canis lupus familiaris
Database: miRDB v6.0
Method: targets predicted by MirTarget, scored from 50 to 100; a score above 80 is most likely real

Predicted targets, score 80 to 90 (164):
TMEM231, SEMA5A, GSDMA, MYO10, TRMT11, DUSP7, ZNF385D, PWP1, ARRDC3, GABPB1, ZBTB8B, WDR76, ST6GALNAC5, CALM1, FILIP1, ELK3, SMIM13, PTPN4, ZC3H12C, PAX9, BASP1, LHX6, EXOSC6, AP4S1, AHCYL2,
EQTN, SERPINB10, RFX4, TAF1B, SF3B1, PRKAA2, DYNLT3, NAA35, OSR2, MAP3K2, TMED5, RDH11, STC2, TLK1, EXOC6, TMEM65, NAGK, FAF2, SEPTIN7, ISG20L2, CMC1, E2F6, PLEKHA5, CREBRF, MYO6,
ZNRF3, ZNF711, FSCN3, ERGIC2, MFHAS1, TMEM248, GMCL1, CCZ1, TCAF1, CCDC181, EDEM3, ANKRD35, CDH12, LSAMP, CNTN4, KLHL31, DNAJC6, MAN1C1, CREB5, MRPL49, ACIN1, ASPNAT, SLC35F1, GPR173, CDS1,
CCND2, RUFY3, TBC1D32, CNBP, ANKRD6, LOC100688081, MBNL1, MYLK3, FILIP1L, TEKT5, VPS13C, UBE4A, EPHB1, SUCLG1, RBM26, BPNT2, SAMD4A, IFT38, GPBP1, ABLIM1, ETV1, GGH, CPEB2, GRIK2, CHAC2,
TNKS2, SLC16A1, MCTS1, DCLRE1A, TBC1D23, RPL10L, ANKRD17, NR2E1, FBXO32, RBM15, KRCC1, FNDC3A, RUNX1T1, EHD3, OSTC, COX17, C1H9orf85, PTAR1, FMN1, SETX, PFDN4, RIDA, SMAD5, B4GALT6, PGK1,
FAIM, MFAP3L, PTPRR, TENT2, S100A14, SNX9, OSGEPL1, FZD4, ASH1L, CYBRD1, JOSD1, TRPM3, ZNF510, LYG2, ZBTB18, RSF1, EXOC5, TMTC1, ANTXR2, PRSS23, ZNF182, CGGBP1, LOC609365, NAPG, SEPTIN10,
AFTPH, CNOT3, SPHKAP, NOVA1, ALDH6A1, STARD13, CDC27, SRGAP3, IRAK1BP1, TAB3, GNG11, GALNT18, TMPO, ARK2N

Predicted targets, score 90 to 100 (75):
- CNTNAP4 (contactin associated protein family member 4)
- KPNA1 (karyopherin subunit alpha 1)
- TFEC (transcription factor EC)
- GGA3 (golgi associated, gamma adaptin ear containing, ARF binding protein 3)
- UBXN7 (UBX domain protein 7)
- FBXO33 (F-box protein 33)
- RO60 (Ro60, Y RNA binding protein)
- GNAO1 (G protein subunit alpha o1)
- REPS2 (RALBP1 associated Eps domain containing 2)
- GAPVD1 (GTPase activating protein and VPS9 domains 1)
- BCAT1 (branched chain amino acid transaminase 1)
- LOC100686522 (keratin-associated protein 14-like)
- PABPC1 (poly(A) binding protein cytoplasmic 1)
- E2F8 (E2F transcription factor 8)
- WWTR1 (WW domain containing transcription regulator 1)
- LOC474791 (protein NipSnap homolog 3A)
- KLHL24 (kelch like family member 24)
- FNDC5 (fibronectin type III domain containing 5)
- ZIC3 (Zic family member 3)
- ZNF800 (zinc finger protein 800)
- DOCK4 (dedicator of cytokinesis 4)
- MIER3 (MIER family member 3)
- ACBD5 (acyl-CoA binding domain containing 5)
- NEXMIF (neurite extension and migration factor)
- IRF6 (interferon regulatory factor 6)
- AGMO (alkylglycerol monooxygenase)
- IKZF3 (IKAROS family zinc finger 3)
- PURA (purine rich element binding protein A)
- FSHR (follicle stimulating hormone receptor)
- ZMYM2 (zinc finger MYM-type containing 2)
- HYCC2 (hyccin PI4KA lipid kinase complex subunit 2)
- CADM2 (cell adhesion molecule 2)
- DSE (dermatan sulfate epimerase)
- PEG3 (paternally expressed 3)
- CAMTA1 (calmodulin binding transcription activator 1)
- CSN2 (casein beta)
- NEK10 (NIMA related kinase 10)
- CNTNAP2 (contactin associated protein 2)
- NEK1 (NIMA related kinase 1)
- DENND4A (DENN domain containing 4A)
- AQP9 (aquaporin 9)
- ADGRG6 (adhesion G protein-coupled receptor G6)
- COL11A1 (collagen type XI alpha 1 chain)
- KCNQ3 (potassium voltage-gated channel subfamily Q member 3)
- SMIM14 (small integral membrane protein 14)
- H2AZ2 (H2A.Z variant histone 2)
- SYT16 (synaptotagmin 16)
- NAPB (NSF attachment protein beta)
- RMND5A (required for meiotic nuclear division 5 homolog A)
- ATRNL1 (attractin like 1)
- ITGB8 (integrin subunit beta 8)
- TTC39B (tetratricopeptide repeat domain 39B)
- RBM27 (RNA binding motif protein 27)
- CLNK (cytokine dependent hematopoietic cell linker)
- UNC5D (unc-5 netrin receptor D)
- OLFM3 (olfactomedin 3)
- NXPH1 (neurexophilin 1)
- SGMS2 (sphingomyelin synthase 2)
- TFDP2 (transcription factor Dp-2)
- TRPS1 (transcriptional repressor GATA binding 1)
- BLTP3B (bridge-like lipid transfer protein family member 3B)
- KCND2 (potassium voltage-gated channel subfamily D member 2)
- SLC7A14 (solute carrier family 7 member 14)
- GBF1 (golgi brefeldin A resistant guanine nucleotide exchange factor 1)
- LOC102154334 (rhox homeobox family member 1)
- TNFSF11 (TNF superfamily member 11)
- FAM91A1 (family with sequence similarity 91 member A1)
- VSTM2A (V-set and transmembrane domain containing 2A)
- SYT10 (synaptotagmin 10)
- MAPK4 (mitogen-activated protein kinase 4)
- NBEAL1 (neurobeachin like 1)
- TOP1 (DNA topoisomerase I)
- PHKB (phosphorylase kinase regulatory subunit beta)
- CNTN6 (contactin 6)
- EVI5 (ecotropic viral integration site 5)

Transcript models since retired from RefSeq, score 80 or more (440):
XM_005628842, XM_014112851, XM_005616083, XM_014121426, XM_005634847, XM_005637877, XM_014120210, XM_014119063, XM_014110984, XM_014108578, XM_005627545, XM_014118149, XM_014110989, XM_005616980, XM_014118028, XM_540363, XM_014116020, XM_005634581, XM_014111297, XM_014115139, XM_005619809, XM_014110864, XM_014114655, XM_014116483, XM_005615866,
XM_014120511, XM_005634785, XM_005637543, XM_005628575, XM_005621512, XM_005617404, XM_014117463, XM_014108820, XM_005628738, XM_014118591, XM_014115890, XM_535319, XM_014111580, XM_005621852, XM_005628756, XM_014114464, XM_014118151, XM_850072, XM_014118868, XM_014120825, XM_014114777, XM_014111884, XM_014115895, XM_014110554, XM_014112604,
XM_014113165, XM_014109438, XM_014109774, XM_005620929, XM_005634344, XM_005617273, XM_014117520, XM_014114800, XM_014115178, XM_005627633, XM_014119046, XM_005627034, XM_005634343, XM_005628265, XM_014114651, XM_860764, XM_535503, XM_014112608, XM_014109389, XM_014111877, XM_014115955, XM_534311, XM_014120200, XM_005639502, XM_005638069,
XM_014121658, XM_843457, XM_005620673, XM_003434643, XM_014121705, XM_005615864, XM_005635189, XM_014110985, XM_014121657, XM_014119019, XM_014116599, XM_014119065, XM_005630128, XM_005626866, XM_005626026, XM_005627911, XM_014111878, XM_859342, XM_014113891, XM_544702, XM_005628266, XM_005627910, XM_014120209, XM_005626123, XM_014119734,
XM_005619425, XM_014114776, XM_005623145, XM_014111595, XM_014113893, XM_014120212, XM_014118027, XM_014115451, XM_014113163, XM_014115336, XM_850395, XM_005622510, XM_014118897, XM_014118146, XM_014117104, XM_014108808, XM_014109889, XM_014115137, XM_005638402, XM_005625409, XM_014109436, XM_014115889, XM_014112777, XM_531937, XM_005640494,
XM_014109769, XM_005616979, XM_014110013, XM_014118144, XM_014111720, XM_005637087, XM_014122244, XM_005615862, XM_005623225, XM_014117773, XM_014111856, XM_005628749, XM_014120205, XM_005621511, XM_014108875, XM_005634534, XM_014122643, XM_014119607, XM_014113156, XM_014113584, XM_005615872, XM_005615267, XM_014113157, XM_014110862, XM_005621922,
XM_014109731, XM_005628841, XM_014121543, XM_005632025, XM_014110988, XM_014113162, XM_848443, XM_014120391, XM_014117215, XM_005627548, XM_014121706, XM_014107360, XM_005622693, XM_005634342, XM_014110982, XM_005634584, XM_014110748, XM_005621830, XM_014110243, XM_014118148, XM_005631906, XM_014111703, XM_014106742, XM_014109770, XM_005634585,
XM_014108811, XM_014117281, XM_014120208, XM_538459, XM_005636401, XM_014120207, XM_014108812, XM_542300, XM_005628322, XM_014121500, XM_014114457, XM_005618211, XM_014122642, XM_014111581, XM_005630377, XM_844605, XM_014117217, XM_535021, XM_014112605, XM_014120202, XM_014109315, XM_014109973, XM_014107545, XM_014120204, XM_005618875,
XM_014108761, XM_014119047, XM_014119017, XM_014121585, XM_005632023, XM_014109376, XM_005627037, XM_014110981, XM_014115888, XM_005630379, XM_005623223, XM_535940, XM_014111577, XM_544931, XM_014117467, XM_014116765, XM_005640258, XM_014117575, XM_014107565, XM_014111721, XM_005625949, XM_005627538, XM_538284, XM_014117474, XM_014108819,
XM_014109773, XM_005628793, XM_005639671, XM_544207, XM_537432, XM_014108821, XM_014121499, XM_005633267, XM_537811, XM_859395, XM_005637750, XM_005634586, XM_014112606, XM_005621834, XM_005621620, XM_005621835, XM_005629738, XM_014111578, XM_014113707, XM_014117060, XM_014119018, XM_014108810, XM_014120214, XM_014119064, XM_014106275,
XM_005628606, XM_014110017, XM_005627546, XM_014119796, XM_014113242, XM_005634531, XM_014115132, XM_014115892, XM_005621930, XM_857973, XM_005623386, XM_005636327, XM_014110986, XM_014119231, XM_014113158, XM_014112602, XM_014111882, XM_014106627, XM_014112601, XM_014108817, XM_014116482, XM_005628579, XM_014115140, XM_014114774, XM_014120206,
XM_005625595, XM_005628752, XM_014108409, XM_541002, XM_014109492, XM_014113164, XM_005641551, XM_014106546, XM_005621925, XM_005637931, XM_861130, XM_843366, XM_014122570, XM_014117397, XM_005641542, XM_014117395, XM_014108818, XM_005634583, XM_005628839, XM_005638403, XM_543050, XM_014118592, XM_005634577, XM_005634582, XM_014110641,
XM_005638070, XM_014109437, XM_014108413, XM_014108579, XM_014110987, XM_014108813, XM_014109435, XM_005619810, XM_014114460, XM_005621919, XM_014107367, XM_544755, XM_005634532, XM_014109771, XM_844530, XM_005632216, XM_014117064, XM_005622509, XM_005621853, XM_014107566, XM_014117216, XM_005617274, XM_014115763, XM_005635628, XM_005615268,
XM_844550, XM_014108042, XM_005638737, XM_005615868, XM_014108876, XM_014116707, XM_014118147, XM_014120199, XM_014116821, XM_014118118, XM_014119579, XM_014115612, XM_014109022, XM_003639462, XM_005619811, XM_014120239, XM_014122755, XM_845564, XM_005634579, XM_544432, XM_014111857, XM_014117229, XM_005627912, XM_014109320, XM_014120213,
XM_848173, XM_014118344, XM_014110324, XM_005627547, XM_014117062, XM_014111880, XM_005639252, XM_005626569, XM_005638474, XM_014114775, XM_014110983, XM_014113895, XM_014119048, XM_014120001, XM_005638863, XM_005619424, XM_005615576, XM_014115882, XM_014111883, XM_014111579, XM_014108408, XM_014115338, XM_014119049, XM_005628750, XM_014111722,
XM_539059, XM_005630378, XM_014117396, XM_014118119, XM_014111879, XM_014120390, XM_014111576, XM_014112250, XM_014108962, XM_847279, XM_014116810, XM_538557, XM_014111041, XM_014112603, XM_014110327, XM_014109378, XM_014119153, XM_005641552, XM_547247, XM_014110861, XM_005615462, XM_005627035, XM_014108816, XM_014109167, XM_005632022,
XM_014120201, XM_014120211, XM_005627039, XM_014108411, XM_537442, XM_846459, XM_014111039, XM_005641407, XM_005638071, XM_005633368, XM_857191, XM_014120203, XM_005623286, XM_014110012, XM_547456, XM_014115138, XM_005638141, XM_014110050, XM_005630126, XM_863466, XM_014110018, XM_005624548, XM_014121656, XM_014117519, XM_005641507,
XM_014108815, XM_014114778, XM_014108033, XM_014119513, XM_014108410, XM_014118145, XM_005635472, XM_547497, XM_014120824, XM_544049, XM_014108814, XM_014108412, XM_014109493, XM_014119203, XM_014112600
